Disease: Prolymphocytic Leukemia
Species: Homo sapiens
Database: DisGeNET, all sources
UMLS: C0023486
Class: Neoplastic Process

Score below 0.1, mostly text-mined (37):
TCL1B, MYC, TP53, TCL1A, ATM, CCND1, ABCC1, MARCKSL1, WLS, AKT1, ATR, BRAF, MS4A1, CD38, DUSP5, FANCB, FCER2, ICAM1, ITGAX, KLRC2, PCNA, ABCB1, ABCB4, TRBV20OR9-2, TFRC,
ABCC3, SIRT2, TBC1D9, SIRT1, IGHV3-75, IGHV3-52, IGHV3-23, KRT20, CCL28, IS4, LOC102723407, LOC102724971
